Organism: Mus musculus
Source: Mouse Genome Informatics, Mammalian Phenotype annotations of single-gene genotypes

Genes whose perturbation gives this phenotype (15):
- Abcb4 (ATP-binding cassette, sub-family B member 4): Abcb4<tm1Bor>/Abcb4<tm1Bor> PMID:8106172; Abcb4<tm1Bor>/Abcb4<tm1Bor> PMID:14752830
- Akt1 (Akt serine/threonine kinase 1): Akt1<tm1.1Mjl>/Akt1<+> PMID:31194862
- Anks6 (ankyrin repeat and sterile alpha motif domain containing 6): Anks6<tm1d(KOMP)Wtsi>/Anks6<tm1d(KOMP)Wtsi> PMID:32886109
- Bicc1 (BicC family RNA binding protein 1): Bicc1<jcpk>/Bicc1<jcpk> PMID:7723240
- Coro1c (coronin, actin binding protein 1C): Coro1c<tm1a(KOMP)Wtsi>/Coro1c<tm1a(KOMP)Wtsi>
- Cyp11a1 (cytochrome P450, family 11, subfamily a, polypeptide 1): Cyp11a1<tm1b(EUCOMM)Hmgu>/Cyp11a1<tm1b(EUCOMM)Hmgu>
- Cys1 (cystin 1): Cys1<cpk>/Cys1<cpk> PMID:11004214
- Map3k14 (mitogen-activated protein kinase kinase kinase 14): Map3k14<aly>/Map3k14<aly> PMID:9620319
- Pkd1 (polycystin 1, transient receptor potential channel interacting): Pkd1<tm1Djmp>/Pkd1<tm1Djmp> PMID:15496422
- Pkd2 (polycystin 2, transient receptor potential cation channel): Pkd2<tm1Gwu>/Pkd2<tm1Gwu> PMID:18782757
- Pkhd1 (polycystic kidney and hepatic disease 1): Pkhd1<tm1Cjwa>/Pkhd1<tm1Cjwa> PMID:17519956; Pkhd1<tm1Sswi>/Pkhd1<tm1Sswi> PMID:18286309; Pkhd1<em1Mrug>/Pkhd1<+> PMID:30600684; 2 more
- Pth1r (parathyroid hormone 1 receptor): Pth1r<tm1a(EUCOMM)Hmgu>/Pth1r<tm1a(EUCOMM)Hmgu>
- Sh3pxd2a (SH3 and PX domains 2A): Sh3pxd2a<tm1b(EUCOMM)Wtsi>/Sh3pxd2a<tm1b(EUCOMM)Wtsi>
- Syt1 (synaptotagmin I): Syt1<tm1a(EUCOMM)Wtsi>/Syt1<tm1a(EUCOMM)Wtsi>
- Traf6 (TNF receptor-associated factor 6): Traf6<tm2a(EUCOMM)Wtsi>/Traf6<tm2a(EUCOMM)Wtsi>

Phenotype: dilated bile duct
the luminal space of one or more bile ducts is increased in volume or area, usually with an increase in contained fluid or bile
Identifier: MP:0003253
Synonyms: bile duct dilation; dilated bile ducts
Parent terms: is a abnormal bile duct morphology
